Phenotype: Decreased circulating thrombopoietin concentration
Species: Homo sapiens
Database: Human Phenotype Ontology gene annotations
Description: Concentration of thrombopoietin in the blood circulation below the lower limit of normal. Thrombopoietin is a glycoprotein hormone produced by the liver and kidney that stimulates the production and differentiation of megakaryocytes.
Identifier: HP:6000021
Parent terms: is a Abnormal circulating hormone concentration

Genes with this phenotype in their diseases (1):
- THPO (thrombopoietin): thrombocytopenia 9 (OMIM:620478, 4/4)
